Gene set: PMC3148653__F4
Species: Homo sapiens
Database: Harmonizome dataset PFOCR Pathway Figure Associations 2024
Description: Network of HNF4A-regulated genes (Pathway Figure Optical Character Recognition, )
Study: PMC3148653
Link: https://pfocr.wikipathways.org/figures/PMC3148653__F4.html
Set type: pathway
Association: protein-pathway associations extracted from figures in published literature
Measurement: association by literature curation

Genes (24):
ACO2, AQP3, ATF2, C11orf68, CYP1B1, ELF3, FNTB, FOSL2, GPX2, HMGB1, HNF4A, HSPA4L, IVNS1ABP, MED18, NFE2L3, NR1D1, NR1H3, NUF2, PAF1, PMS1, PTPN13, SNAPC1, VEGFC, YPEL3
